Gene group: NDRG family (NDRG)
Species: Homo sapiens
Database: HGNC gene groups
Description: References: PMID:20667976.
Identifier: HGNC group 1842

Members (4):
- NDRG4 (NDRG family member 4)
- NDRG3 (NDRG family member 3)
- NDRG2 (NDRG family member 2)
- NDRG1 (N-myc downstream regulated 1)
